# RFX3 (regulatory factor X3)

Organism: Homo sapiens
Source: TransmiR v3, ChIP-seq

Level 1: binding at a predicted promoter (63):
hsa-mir-103a-2, hsa-mir-93, hsa-mir-10396b, hsa-let-7e, hsa-mir-6724-1, hsa-mir-548e, hsa-mir-3648-2, hsa-mir-384, hsa-mir-4642, hsa-mir-7114, hsa-mir-6751, hsa-mir-4520-2, hsa-mir-212, hsa-mir-9898, hsa-mir-23a, hsa-mir-6762, hsa-mir-6724-4, hsa-mir-339, hsa-mir-325, hsa-mir-106b, hsa-mir-1470, hsa-mir-659, hsa-mir-3648-1, hsa-mir-2861, hsa-mir-6724-3,
hsa-mir-25, hsa-mir-7-3, hsa-mir-6081, hsa-mir-23b, hsa-mir-132, hsa-mir-6724-2, hsa-mir-12124, hsa-mir-1255b-2, hsa-mir-5581, hsa-mir-3960, hsa-mir-6833, hsa-mir-4635, hsa-mir-6131, hsa-mir-4804, hsa-mir-3193, hsa-mir-639, hsa-mir-10401, hsa-mir-12136, hsa-mir-24-1, hsa-mir-4488, hsa-mir-5684, hsa-mir-125a, hsa-mir-9851, hsa-mir-2276, hsa-mir-191,
hsa-mir-24-2, hsa-mir-27a, hsa-mir-6721, hsa-mir-4793, hsa-mir-99b, hsa-mir-10396a, hsa-mir-27b, hsa-mir-3188, hsa-mir-10392, hsa-mir-425, hsa-mir-12119, hsa-mir-3691, hsa-mir-4737

Level 2: binding at a promoter supported by high-throughput data (55):
hsa-mir-1180 hsa-mir-1181 hsa-mir-1236 hsa-mir-1268b hsa-mir-1469 hsa-mir-148b hsa-mir-2278 hsa-mir-30b hsa-mir-30d hsa-mir-3130-2 hsa-mir-3136 hsa-mir-3140 hsa-mir-3158-1 hsa-mir-3165 hsa-mir-3192 hsa-mir-3646 hsa-mir-3652 hsa-mir-3654 hsa-mir-3939 hsa-mir-4263 hsa-mir-4326 hsa-mir-4438 hsa-mir-4452 hsa-mir-4453 hsa-mir-4485
hsa-mir-4534 hsa-mir-4644 hsa-mir-4653 hsa-mir-4659a hsa-mir-4664 hsa-mir-4706 hsa-mir-4727 hsa-mir-4730 hsa-mir-4777 hsa-mir-548f-3 hsa-mir-562 hsa-mir-609 hsa-mir-628 hsa-mir-6508 hsa-mir-658 hsa-mir-671 hsa-mir-6733 hsa-mir-6759 hsa-mir-6772 hsa-mir-6790 hsa-mir-6800 hsa-mir-6801 hsa-mir-6810 hsa-mir-6820 hsa-mir-6822
hsa-mir-6857 hsa-mir-6885 hsa-mir-8055 hsa-mir-8076 hsa-mir-92b
